Phenotype: Reduced isovaleryl CoA dehydrogenase activity in cultured fibroblasts
Species: Homo sapiens
Database: Human Phenotype Ontology gene annotations
Description: Activity of isovaleryl-CoA dehydrogenase (EC 1.3.99.10) below the lower limit of normal in cultured fibroblasts.
Identifier: HP:4000210
Parent terms: is a Abnormal enzyme activity in cultured fibroblasts

Genes with this phenotype in their diseases (1):
- IVD (isovaleryl-CoA dehydrogenase): isovaleric acidemia (OMIM:243500)
